Organism: Rattus norvegicus
Source: PTMsigDB
Category: kinase substrate sites curated by PhosphoSitePlus

Substrates and sites (22):
- Gap43 (growth associated protein 43): T88; T95; S96; S192; T89; S191
- Syt1 (synaptotagmin 1): T112
- Eif2b5 (eukaryotic translation initiation factor 2B subunit epsilon): S712; S713
- Max (MYC associated transcriptional regulator X): S11; S2
- Ric8a (RIC8 guanine nucleotide exchange factor A): S435; T440
- Jun (Jun proto-oncogene, AP-1 transcription factor subunit): S63; S73
- Pawr (pro-apoptotic WT1 regulator): S223; S124
- P0DP29: S102; T80; S82
- Pam (peptidylglycine alpha-amidating monooxygenase): T946; S949
- Grin2b (glutamate ionotropic receptor NMDA type subunit 2B): S1480
- L1cam (L1 cell adhesion molecule): S1183
- Stx1a (syntaxin 1A): S14
- Rps6kb1 (ribosomal protein S6 kinase B1): S40; S17
- Psma3 (proteasome 20S subunit alpha 3): S243; S250
- Yy1 (YY1 transcription factor): S117
- Acaca (acetyl-CoA carboxylase alpha): S29
- Sp1 (Sp1 transcription factor): T669
- Cpt1a (carnitine palmitoyltransferase 1A): S747; S741
- Tubb3 (tubulin, beta 3 class III): S444
- Tagln (transgelin): T139
- Nol3 (nucleolar protein 3): T149
- Cdc37 (cell division cycle 37, HSP90 cochaperone): S13

Kinase: CK2A1/Csnk2a1
